GO term: negative regulation of connective tissue replacement involved in inflammatory response wound healing
Species: Bos taurus
Database: Gene Ontology annotations
Description: Any process that stops, prevents or reduces the frequency, rate or extent of wound healing connective tissue replacement, which may be replaced with fibrotic material, that occurs as part of an inflammatory response.
Identifier: GO:1904597
Synonyms: down regulation of connective tissue replacement involved in inflammatory response wound healing; down-regulation of connective tissue replacement involved in inflammatory response wound healing; downregulation of connective tissue replacement involved in inflammatory response wound healing
Parent terms: is a negative regulation of connective tissue replacement
Regulates: negatively regulates connective tissue replacement involved in inflammatory response wound healing
Aspect: biological process
Evidence codes: IEA electronic annotation

Genes annotated directly (1):
- ABI3BP (ABI family member 3 binding protein): involved in, IEA
